Transcription factor: MAFB (MAF bZIP transcription factor B)
Species: Homo sapiens
Database: ChEA3 tissue library, ovary
Content: genes co-expressed with the factor in samples of this tissue

Co-expressed genes (300):
LEF1, PLVAP, PDGFRB, CD93, STAB1, AL008723.1, FGFR3, GAS7, OSBPL2, LRP1, TP53AIP1, CTB-152G17.5, KRTAP6-3, TSKS, GALNT16, GTF2IP14, SF3A3P2, RP11-566K19.5, ANK1, ARHGAP1, PRPF19P1, VENTXP7, RP13-279N23.2, STK36, ITGB2,
THBS2, AEBP1, KRI1, VWF, APCDD1, COL8A2, RP11-498M14.1, CDH23, MAGEA10, THEMIS2, GLIS2, PREX1, OR52E7P, ST6GAL2, KDM4B, NOS2P2, NAALADL1, NOTCH1, EPS15P1, ISLR, LLNLR-271C9.1, CSPG4P13, FCGR3A, FAM90A6P, TLE3,
RARRES2P6, ST14, PRB1, MED15P5, VASH1, SSPOP, IZUMO1, CCDC9, SNX18P4, PHF8, IRS4, KRTAP20-4, IRF2BPL, PLXND1, ZNF75A, RP11-323A7.1, LAPTM5, SMCO4, MED15P8, MXRA8, SYT2, LDOC1, ADAMTS2, CHST15, NCKAP1L,
LRRC25, HECTD4, TMEM119, KRT8P46, NXPH4, PCDHGA5, GMIP, DYSF, SDR42E1, RPL23AP35, DACT3, ANGPTL2, MAPK13, SLC15A3, CT45A7, WDR13, MIB2, INSR, DEF6, CYTH4, SIGLEC1, HIVEP3, FCGRT, LLFOS-48D6.2, YPEL3,
CACFD1, HDAC4, STAT5A, PGS1, DOCK8, PIGL, RARRES2, BCR, CSF2RB, CD248, RP11-750I4.2, WDR74, CSF1R, PECAM1, SLCO2B1, GAPDHS, RAPSN, LRRN2, AKNA, PSD4, CILP2, SLC43A2, FZD1, POLR2A, ADCY7,
ACP5, AMIGO3, SOHLH1, TNRC18, SPECC1L-ADORA2A, HLA-K, GRIK5, GGT5, CYBC1, FBN3, TECPR1, COTL1P2, LSM3P5, ANKRD20A18P, TRAPPC9, GAS1, CD53, PRICKLE4, VEGFB, HK3, HDAC5, ZNF335, GPR21, PLXNB1, ESR2,
SEMA4D, C1QC, LPAR2, GNPATP, HPCA, SFRP4, HCK, MAN2B2, ITGAM, COL16A1, PIK3R5, LRRC15, NOL4L, ZNF469, PLEKHO2, TNS2, RP5-1187M17.10, ABTB1, SNED1, WBP1L, CTC1, MYO9B, EPHB6, AL358852.1, UBA7,
SH3BP2, MED12, FBXW8, RP11-327P2.7, NOTCH4, MN1, LLGL1, ZNF710, ITGAX, JAK3, PRMT2IP, LCP2, SEPTIN5, CLDN19, TRBV5-8, RASSF4, RP3-461F17.2, MYO1G, TMC5, ADGRA2, DOCK8-AS1, ADCY9, CTSF, MEGF6, FOXN3,
HHIPL1, STXBP6, ZNF618, LTBP3, FBXL14, MMP11, PLCB2, PTPRS, RUSF1, PRKD2, TBCC, PLXNC1, FCGR2A, PTK2B, SLC45A4, RP11-498E11.2, CD4, EHMT2, SETD1B, KLHL26, RP1-283E3.4, TENT5C, SH3BP1, LIMD1, NBEAL2,
FIMP1, OR2A42, CTD-3107M8.2, ELN, ZSCAN25, SLC37A2, FMNL3, FNDC1, SPSB3, VCX, KIF26B, CD163, ARHGEF10L, NRROS, MMP2, MEF2C, DENND3, OPRL1, SEPTIN3, CTSS, COL5A3, TMEM127, CYBB, ALKBH4, ADAMTS10,
CTDSP1, PRRX1, RBM38, SMARCA2, FBLN2, AP000349.1, AP000349.2, CPXM1, MTCL2, XAB2, EMILIN1, GNAZ, STXBP2, CREBBP, H4C9, CTD-2342I9.1, ARHGEF17, NFE2L3P1, COL1A2, PCNX3, ORAI2, TYROBP, ZFYVE21, LRRC32, TGFB3,
ELL, MAU2, RASAL1, LRP3, SCAP, CST3, ARHGAP42P1, VASN, PHLDB1, NOTCH3, SLA, COL6A3, MAST3, KDM6B, FMNL1, ROR2, MOV10, LGALS9, IGSF8, TOM1, ORMDL3, CHMP1B, LRPAP1, WDR24, TSC2
